Organism: Rattus norvegicus
Source: Gene Ontology annotations
Aspect: biological process
Evidence codes: IBA biological aspect of ancestor; IDA direct assay; IEA electronic annotation; IMP mutant phenotype; ISO sequence orthology; ISS sequence or structural similarity

Genes annotated directly (16):
- Arhgap4 (Rho GTPase activating protein 4): involved in, IMP PMID:17804252
- Actr3 (actin related protein 3): involved in, IMP PMID:19846719
- Mt3 (metallothionein 3): involved in, ISS; IEA; ISO
- Hdac6 (histone deacetylase 6): involved in, IMP PMID:31068376
- Map2 (microtubule-associated protein 2): involved in, IMP (occurs in sensory neuron of dorsal root ganglion; occurs in hippocampal neuron) PMID:28426968; ISO
- Ptprs (protein tyrosine phosphatase, receptor type, S): involved in, ISS; ISO
- Mag (myelin-associated glycoprotein): involved in, IMP PMID:9298990
- Rtn4r (reticulon 4 receptor): involved in, ISS; ISO
- Sema3a (semaphorin 3A): acts upstream of or within, ISO | involved in, IDA PMID:12077190
- Cdh1 (cadherin 1): involved in, IMP PMID:23226367
- Cdkl3 (cyclin-dependent kinase-like 3): acts upstream of or within, IMP PMID:20347982; ISO | involved in, IBA; IEA
- Trim46 (tripartite motif-containing 46): involved in, IMP (occurs in sensory neuron of dorsal root ganglion) PMID:28426968
- Ccr5 (C-C motif chemokine receptor 5): involved in, IMP PMID:16537566
- Sema3g (semaphorin 3G): involved in, IEA; ISO
- Rtn4 (reticulon 4): involved in, IDA PMID:20573699; ISO; ISS PMID:10667797
- Sema4f (semaphorin 4F): acts upstream of or within, IDA PMID:10051670

Genes annotated directly: involved in, ISO (4):
Cit, Dip2b, Sema6c, Sema6d

Genes annotated directly: acts upstream of or within, ISO (9):
Cdk5, Draxin, Ifrd1, Kiaa0319, Nrp1, Ntn1, Rnf6, Slit2, Tnr

Further genes annotated to more specific terms (8):
Slit1, Ryk, Wnt5a, Plxna3, Sema5a, Sema3f, Wnt3, Wnt3a

GO term: negative regulation of axon extension
Any process that stops, prevents, or reduces the frequency, rate or extent of axon outgrowth.
Identifier: GO:0030517
Synonyms: down regulation of axon extension; down-regulation of axon extension; downregulation of axon extension
Parent terms: is a negative regulation of cell growth; is a regulation of axon extension; is a negative regulation of developmental growth; is a negative regulation of axonogenesis
Regulates: negatively regulates axon extension
Child terms with annotated genes: negative regulation of axon extension involved in regeneration (2); negative regulation of axon extension involved in axon guidance (11)
